regulation of mononuclear cell proliferation
Mus musculus, Gene Ontology annotations

Any process that modulates the frequency, rate or extent of mononuclear cell proliferation.

Identifier: GO:0032944
Parent terms: is a regulation of leukocyte proliferation
Regulates: regulates mononuclear cell proliferation
Child terms with annotated genes: negative regulation of mononuclear cell proliferation (88); positive regulation of mononuclear cell proliferation (156); regulation of lymphocyte proliferation (248)
Aspect: biological process
Evidence codes: ISO sequence orthology

Genes annotated directly (1):
- Csf1r (colony stimulating factor 1 receptor): involved in, ISO

Further genes annotated to more specific terms (250):
Lrrc32, Tnfrsf13c, Tyk2, Il1a, Cd59a, Zp3, Sh3rf1, Mef2c, Il6st, H2-DMb2, Pla2g2f, Itch, Tgfb1, Il7, Nckap1l, Btn2a2, Ada, Gal, Il2, Itgal, Slc4a2, Scgb1a1, Glmn, Cd3e, Blm,
Ptprc, Cd274, Selenok, Irs2, Vsig4, Atm, Il4, Mif, Casp3, Cd209c, Cd59b, Cd46, Tirap, Card11, Anxa1, Erbb2, Prnp, Bcl2, Ticam1, Slc4a1, Foxp3, Slfn1, Il2ra, Clec4g, Igf2,
Arg2, H2-Aa, Irf1, Il20rb, Tnfrsf14, Zc3h12d, Cdkn2a, Prkar1a, Wnt3a, Cd209a, Spn, Bmi1, Gpr183, Ccdc88b, Hmgb1, Il4i1, Adk, Inpp5d, Tcf3, Myd88, Stat5a, Pycard, Dnaja3, Foxj1, Cd80,
Tnfsf4, Tacr1, Lgals9, Rasal3, Cblb, Zbtb7b, Spta1, Il23r, Pde5a, Vav3, Cd55b, Ceacam1, Hes1, Tnfrsf13b, Lep, Ptpn6, Il6, Cd1d1, Lst1, Mpl, Efnb1, Il15, Prdm1, Pla2g2d, Pnp,
Ccr2, Xcl1, Irgm1, Pdcd1lg2, Vtcn1, Fadd, Ctnnb1, Gpnmb, Peli1, Tac1, Il5, Cd28, St6gal1, Ihh, Cd38, Cd6, Jak3, Ighd, Btk, Il21, Il10, Slc39a10, Syk, Siglecg, Ido1,
Tlr4, Cd74, Cd81, Rc3h1, Cd40lg, Prkcq, Tyrobp, Zfp335, Fcgr2b, Lyn, Cd86, Tmem131l, Crtam, Cd24a, Cd55, Slc7a1, Sftpd, Nck2, Stat5b, Rac2, Chrnb2, Ager, Tnfrsf1b, Il13, Il12b,
Tlr9, Ccl19, Il23a, Ccl5, Cd44, Gpam, Bmp4, Ptpn22, Btla, Tfrc, Ifng, Il12a, Dhps, Cd276, H2-DMb1, Ebi3, Il18, Igfbp2, Csf1, Vsir, Pawr, Il27, Ikzf3, Ighm, Cd320,
Mad1l1, Cdkn1a, Zap70, Prlr, Ripor2, Laptm5, Nfatc2, Icosl, Atad5, Tarm1, Igf1, Cebpb, Cd40, Nck1, Jak2, Fgf10, Cd244a, Tnfsf13b, Sash3, Sos2, Tnfrsf4, Mapk8ip1, Ahr, Twsg1, Il12rb1,
Clec2i, Aif1, Carmil2, Sox11, Tnfrsf21, Ripk2, Coro1a, Pla2g5, Havcr2, Lmo1, Il1b, Cd4, Ripk3, Gnrh1, Il12rb2, Lgals3, Ptpn11, Epo, Dlg1, Cd300a, Tnfsf13, Scrib, Arg1, Sdc4, Vcam1,
Ctla4, Clcf1, Crp, Cd22, Marchf7, Znhit1, Sos1, Nr5a2, Cd209e, Ndfip1, Pkn1, Mzb1, Bcl6, Btnl2, Ephb2, Slamf1, Traf6, Dlg5, Tnfsf9, Rps3, Tgfbr2, Shh, Ppp3ca, Ccr7, Tnfsf18
